MP_ABNORMAL_KERATINOCYTE_APOPTOSIS
Mus musculus, MSigDB 2026.2.Mm, Mammalian Phenotype Ontology

aberrant programmed cell death or anomaly in the number of the cells of the epidermis that produce keratin in the process of differentiating into the dead and fully keratinized cells of the stratum corneum

Exact source: MP:0001224

Members (16):
Sharpin, Casp3, Map3k6, Lgals7, Esr2, Ikbkg, Pkp3, Tyr, Prdx1, Trex2, Relb, Krt14, Mc1r, Klf10, Cebpb, Ppard
